DG(18:2n6/0:0/18:3n3)
Homo sapiens, Harmonizome dataset HMDB Metabolites of Enzymes

Link: http://www.hmdb.ca/metabolites/HMDB56290
Set type: metabolite
Association: protein-metabolite associations by manual literature curation
Measurement: association by literature curation

Genes (108):
AGK, AKAP13, ARAF, ARHGAP29, ARHGAP45, ARHGEF2, ARHGEF28, AWAT1, AWAT2, BRAF, CDC42BPA, CDC42BPB, CDC42BPG, CDIPT, CDS1, CDS2, CEL, CHPT1, CIT, DAGLA, DAGLB, DEF8, DGAT1, DGAT2, DGAT2L6,
DGKA, DGKB, DGKD, DGKE, DGKG, DGKH, DGKI, DGKK, DGKQ, GAL3ST1, GMIP, KSR1, KSR2, LIPC, LIPE, LIPF, LIPG, LPL, MOGAT1, MOGAT2, MOGAT3, MYO9B, PCYT1A, PGS1, PITPNM1,
PLCB1, PLCB2, PLCB3, PLCB4, PLCD1, PLCD3, PLCD4, PLCE1, PLCG1, PLCG2, PLCH1, PLCH2, PLCZ1, PLEKHM1, PLEKHM3, PLPP1, PLPP2, PLPP3, PNLIP, PNLIPRP1, PNLIPRP2, PNLIPRP3, PNPLA2, PNPLA3, PNPLA4,
PRKCA, PRKCB, PRKCD, PRKCE, PRKCG, PRKCH, PRKCI, PRKCQ, PRKCZ, PRKD1, PRKD2, PRKD3, RAF1, RAPGEF2, RASGRP1, RASGRP2, RASGRP4, RASSF1, ROCK1, ROCK2, SGMS1, SGMS2, SLC27A1, STAC3, TNS2,
TRPC3, TRPC6, TRPC7, UNC13A, UNC13B, UNC13C, VAV2, VAV3
